# miR-151-3p (seed UAGACUG)

Organism: Homo sapiens
Source: TargetScanHuman 8.0
Method: default predictions from seed matches in 3' UTRs; a lower score predicts stronger repression

Members: hsa-miR-151a-3p CUAGACUGAAGCUCCUUGAGG

Cumulative weighted context++ score -0.4 or lower (17):
MEX3C, CRK, YTHDF3, PANK2, PAPOLG, PFN2, RYBP, DEUP1, UPP2, RFESD, NIPAL2, SOCS5, TRA2B, SIX1, CYP7B1, ZMAT1, CLK1

Score from -0.4 to -0.2 (31):
- AKT3 (AKT serine/threonine kinase 3)
- ATP2A2 (ATPase sarcoplasmic/endoplasmic reticulum Ca2+ transporting 2)
- CALD1 (caldesmon 1)
- CASD1 (CAS1 domain sialic acid O acetyltransferase 1)
- CHL1 (cell adhesion molecule L1 like)
- CLASP2 (cytoplasmic linker associated protein 2)
- DECR1 (2,4-dienoyl-CoA reductase 1)
- DLC1 (DLC1 Rho GTPase activating protein)
- FSTL3 (follistatin like 3)
- FXR1 (FMR1 autosomal homolog 1)
- GABRB1 (gamma-aminobutyric acid type A receptor subunit beta1)
- GHR (growth hormone receptor)
- HIF1A (hypoxia inducible factor 1 subunit alpha)
- ILRUN (inflammation and lipid regulator with UBA-like and NBR1-like domains)
- KLF12 (KLF transcription factor 12)
- LAMTOR3 (late endosomal/lysosomal adaptor, MAPK and MTOR activator 3)
- MAF (MAF bZIP transcription factor)
- MYLK4 (myosin light chain kinase family member 4)
- NPL (N-acetylneuraminate pyruvate lyase)
- PDE3A (phosphodiesterase 3A)
- PITPNA (phosphatidylinositol transfer protein alpha)
- PKIA (cAMP-dependent protein kinase inhibitor alpha)
- PRKAA2 (protein kinase AMP-activated catalytic subunit alpha 2)
- PTGER3 (prostaglandin E receptor 3)
- TMEM98 (transmembrane protein 98)
- TMX1 (thioredoxin related transmembrane protein 1)
- TOR1AIP2 (torsin 1A interacting protein 2)
- TWIST1 (twist family bHLH transcription factor 1)
- UNC5B (unc-5 netrin receptor B)
- VCF1 (VCP nuclear cofactor family member 1)
- ZFPM2 (zinc finger protein, FOG family member 2)

Score weaker than -0.2, or not scored (64):
ST8SIA2, NRAS, LRIG2, ZFAND5, UBE2N, NUFIP2, PKNOX1, ATM, NEURL1B, FTO, SP3, FIGN, NAV3, RPA1, RC3H1, ZNF292, PPP1R16B, CALCR, HHIP, CREBRF, CALN1, NPAS3, ABCA9, TANC2, RPS6KA3,
TRPM3, TMED7-TICAM2, TP53, RPRD2, PSME3, HK2, CEP41, VAMP1, SEPTIN7, ENPP1, INSR, PDHA1, NAPEPLD, IDE, PURB, POU4F1, ZC3H14, IL17A, ZNF704, SLC44A1, MFAP5, EFNA3, GAN, SPATS2, AGO2,
FRK, SETBP1, PLXNA4, SRD5A1, RP11-644F5.10, CYLD, TNIK, USP6NL, RANBP17, ADAMTS15, ZKSCAN1, STRN3, ELMO1, AGO3
